Organism: Homo sapiens
Source: CellMarker 2.0
Tissue: Undefined
Condition: Melanoma

Marker genes (2):
- PTPRC (protein tyrosine phosphatase receptor type C): reported as CD45; experiment (PMID 31942075)
- CD19 (CD19 molecule): experiment (PMID 31942075, 33033253)

Cell type: B cell, Undefined, Melanoma
Cell Ontology: CL:0000236
Papers: B cells and tertiary lymphoid structures promote immunotherapy response. Nature 2020 (PMID 31942075) | A gene expression signature of TREM2 hi macrophages and γδ T cells predicts immunotherapy response. Nature communications 2020 (PMID 33033253)
